# NEC8

Organism: Homo sapiens
Source: Harmonizome dataset Sanger Dependency Map Cancer Cell Line Proteomics
Set type: cell line
Association: gene-cell line associations by differential expression of genes across cell lines
Measurement: protein expression by mass spectrometry

cell line derived from Other Solid Cancers Tumour (Cell Model Passports, SIDM00243)

Higher abundance (99):
- AK4 (adenylate kinase 4)
- AK5 (adenylate kinase 5)
- ALDH16A1 (aldehyde dehydrogenase 16 family member A1)
- APOE (apolipoprotein E)
- ARID3B (AT-rich interaction domain 3B)
- BCAS2 (BCAS2 pre-mRNA processing factor)
- BEND2 (BEN domain containing 2)
- BSG (basigin (Ok blood group))
- C1orf122 (chromosome 1 open reading frame 122)
- C2CD5 (C2 calcium dependent domain containing 5)
- CASP8AP2 (caspase 8 associated protein 2)
- CD9 (CD9 molecule)
- CLPX (caseinolytic mitochondrial matrix peptidase chaperone subunit X)
- COA7 (cytochrome c oxidase assembly factor 7)
- COMMD6 (COMM domain containing 6)
- CSNK2B (casein kinase 2 beta)
- CYP24A1 (cytochrome P450 family 24 subfamily A member 1)
- DCPH1 (damage control phosphatase 1)
- DCTN6 (dynactin subunit 6)
- DDX43 (DEAD-box helicase 43)
- DLG3 (discs large MAGUK scaffold protein 3)
- DNMT3A (DNA methyltransferase 3 alpha)
- DNMT3B (DNA methyltransferase 3 beta)
- DPPA2 (developmental pluripotency associated 2)
- FAT1 (FAT atypical cadherin 1)
- FGD4 (FYVE, RhoGEF and PH domain containing 4)
- FKBP4 (FKBP prolyl isomerase 4)
- G3BP2 (G3BP stress granule assembly factor 2)
- GDF3 (growth differentiation factor 3)
- GLDC (glycine decarboxylase)
- GLRX3 (glutaredoxin 3)
- GNL2 (G protein nucleolar 2)
- GPC4 (glypican 4)
- GRSF1 (G-rich RNA sequence binding factor 1)
- HIF1AN (hypoxia inducible factor 1 subunit alpha inhibitor)
- ING1 (inhibitor of growth family member 1)
- ISOC1 (isochorismatase domain containing 1)
- KHDC1L (KH domain containing 1 like)
- KLRG2 (killer cell lectin like receptor G2)
- L1RE1
- LIN28B (lin-28 RNA binding posttranscriptional regulator B)
- LOC101928572 (uncharacterized LOC101928572)
- LUC7L (LUC7 like)
- MAD2L2 (mitotic arrest deficient 2 like 2)
- MCRIP2 (MAPK regulated corepressor interacting protein 2)
- MCTS1 (MCTS1 re-initiation and release factor)
- MDN1 (midasin AAA ATPase 1)
- MED9 (mediator complex subunit 9)
- METTL16 (methyltransferase 16, RNA N6-adenosine)
- MOV10 (Mov10 RNA helicase)
- MRFAP1 (Morf4 family associated protein 1)
- MSH6 (mutS homolog 6)
- NACC1 (nucleus accumbens associated 1)
- NLRP2 (NLR family pyrin domain containing 2)
- NRBF2 (nuclear receptor binding factor 2)
- PBDC1 (polysaccharide biosynthesis domain containing 1)
- PDZD11 (PDZ domain containing 11)
- PEX5 (peroxisomal biogenesis factor 5)
- PHB1 (prohibitin 1)
- PLEKHA5 (pleckstrin homology domain containing A5)
- POLR3K (RNA polymerase III subunit K)
- PPHLN1 (periphilin 1)
- PPIL4 (peptidylprolyl isomerase like 4)
- RBBP6 (RB binding protein 6, ubiquitin ligase)
- RBM8A (RNA binding motif protein 8A)
- RBPMS2 (RNA binding protein, mRNA processing factor 2)
- RMND1 (required for meiotic nuclear division 1 homolog)
- SALL4 (spalt like transcription factor 4)
- SCAF4 (SR-related CTD associated factor 4)
- SERPINB9 (serpin family B member 9)
- SHPK (sedoheptulokinase)
- SLC16A1 (solute carrier family 16 member 1)
- SLC1A4 (solute carrier family 1 member 4)
- SLU7 (spliceosome associated SLU7)
- SLX9 (SLX9 ribosome biogenesis factor)
- SNIP1 (Smad nuclear interacting protein 1)
- STRAP (serine/threonine kinase receptor associated protein)
- STRIP1 (striatin interacting protein 1)
- TBC1D9B (TBC1 domain family member 9B)
- TCEA1 (transcription elongation factor A1)
- TFCP2 (transcription factor CP2)
- TIGAR (TP53 induced glycolysis regulatory phosphatase)
- TIMM8B (translocase of inner mitochondrial membrane 8 homolog B)
- TJP2 (tight junction protein 2)
- TPI1 (triosephosphate isomerase 1)
- TRIM71 (tripartite motif containing 71)
- TUBB4A (tubulin beta 4A class IVa)
- UBAP2 (ubiquitin associated protein 2)
- UBL5 (ubiquitin like 5)
- UPP1 (uridine phosphorylase 1)
- UTF1 (undifferentiated embryonic cell transcription factor 1)
- WBP11 (WW domain binding protein 11)
- WDHD1 (WD repeat and HMG-box DNA binding protein 1)
- WDR12 (WD repeat domain 12)
- WDR17 (WD repeat domain 17)
- ZBTB32 (zinc finger and BTB domain containing 32)
- ZC3HAV1 (zinc finger CCCH-type containing, antiviral 1)
- ZFAND6 (zinc finger AN1-type containing 6)
- ZNF593 (zinc finger protein 593)

Lower abundance (98):
- VKORC1 (vitamin K epoxide reductase complex subunit 1)
- SFXN1 (sideroflexin 1)
- EIF2AK2 (eukaryotic translation initiation factor 2 alpha kinase 2)
- ATAT1 (alpha tubulin acetyltransferase 1)
- MRPL40 (mitochondrial ribosomal protein L40)
- RAD50 (RAD50 double strand break repair protein)
- MRPL48 (mitochondrial ribosomal protein L48)
- VTI1A (vesicle transport through interaction with t-SNAREs 1A)
- PRR11 (proline rich 11)
- GNG10 (G protein subunit gamma 10)
- FTH1 (ferritin heavy chain 1)
- RBM10 (RNA binding motif protein 10)
- USP33 (ubiquitin specific peptidase 33)
- SMAD3 (SMAD family member 3)
- SCAMP1 (secretory carrier membrane protein 1)
- NME3 (NME/NM23 nucleoside diphosphate kinase 3)
- ATG2B (autophagy related 2B)
- DHRS4 (dehydrogenase/reductase 4)
- PLA2G15 (phospholipase A2 group XV)
- AKR1D1 (aldo-keto reductase family 1 member D1)
- TJP3 (tight junction protein 3)
- MESTP4 (mesoderm specific transcript pseudogene 4)
- SLC16A3 (solute carrier family 16 member 3)
- AURKAIP1 (aurora kinase A interacting protein 1)
- PBX1 (PBX homeobox 1)
- DDX19A (DEAD-box helicase 19A)
- PNMA5 (PNMA family member 5)
- TEX264 (testis expressed 264, ER-phagy receptor)
- HOMER1 (homer scaffold protein 1)
- MCDR3 (macular dystrophy, retinal 3)
- OCIAD2 (OCIA domain containing 2)
- IRF2BP2 (interferon regulatory factor 2 binding protein 2)
- ACAD10 (acyl-CoA dehydrogenase family member 10)
- ARID2 (AT-rich interaction domain 2)
- HP1BP3 (heterochromatin protein 1 binding protein 3)
- RAB3GAP2 (RAB3 GTPase activating non-catalytic protein subunit 2)
- KANSL3 (KAT8 regulatory NSL complex subunit 3)
- NDUFAF3 (NADH:ubiquinone oxidoreductase complex assembly factor 3)
- OXSM (3-oxoacyl-ACP synthase, mitochondrial)
- MTDH (metadherin)
- MPZL1 (myelin protein zero like 1)
- VPS16 (VPS16 core subunit of CORVET and HOPS complexes)
- COMT (catechol-O-methyltransferase)
- PURA (purine rich element binding protein A)
- HINT2 (histidine triad nucleotide binding protein 2)
- TERF2 (telomeric repeat binding factor 2)
- METTL3 (methyltransferase 3, N6-adenosine-methyltransferase complex catalytic subunit)
- RNF169 (ring finger protein 169)
- SNX18 (sorting nexin 18)
- PREPL (prolyl endopeptidase like)
- MAFK (MAF bZIP transcription factor K)
- PLP2 (proteolipid protein 2)
- ATP2C1 (ATPase secretory pathway Ca2+ transporting 1)
- COL5A2 (collagen type V alpha 2 chain)
- RGS19 (regulator of G protein signaling 19)
- ANKLE2 (ankyrin repeat and LEM domain containing 2)
- ATAD2 (ATPase family AAA domain containing 2)
- ARHGAP4 (Rho GTPase activating protein 4)
- GNG12 (G protein subunit gamma 12)
- NUCB2 (nucleobindin 2)
- PUM2 (pumilio RNA binding family member 2)
- ACAT1 (acetyl-CoA acetyltransferase 1)
- PDK1 (pyruvate dehydrogenase kinase 1)
- QKI (QKI, KH domain containing RNA binding)
- NUMA1 (nuclear mitotic apparatus protein 1)
- HDIP1 (HDAC and MIER1 interacting protein 1)
- CDK6 (cyclin dependent kinase 6)
- LRRC41 (leucine rich repeat containing 41)
- POLR1B (RNA polymerase I subunit B)
- NCR3 (natural cytotoxicity triggering receptor 3)
- BRI3BP (BRI3 binding protein)
- GIT1 (GIT ArfGAP 1)
- UCKL1 (uridine-cytidine kinase 1 like 1)
- CREB1 (cAMP responsive element binding protein 1)
- NAA16 (N-alpha-acetyltransferase 16, NatA auxiliary subunit)
- AK3 (adenylate kinase 3)
- FKBP9 (FKBP prolyl isomerase 9)
- GULP1 (GULP PTB domain containing engulfment adaptor 1)
- P3H2 (prolyl 3-hydroxylase 2)
- IER3IP1 (immediate early response 3 interacting protein 1)
- MTMR11 (myotubularin related protein 11)
- DHFR (dihydrofolate reductase)
- NENF (neudesin neurotrophic factor)
- NNT (nicotinamide nucleotide transhydrogenase)
- EREG (epiregulin)
- INTS3 (integrator complex subunit 3)
- ADAM1A (ADAM metallopeptidase domain 1A (pseudogene))
- CBX8 (chromobox 8)
- ERGIC1 (endoplasmic reticulum-golgi intermediate compartment 1)
- TRIM25 (tripartite motif containing 25)
- PSME1 (proteasome activator subunit 1)
- ACOT9 (acyl-CoA thioesterase 9)
- CYP11A1 (cytochrome P450 family 11 subfamily A member 1)
- DDX55 (DEAD-box helicase 55)
- PIP5K1C (phosphatidylinositol-4-phosphate 5-kinase type 1 gamma)
- CABP7 (calcium binding protein 7)
- TP53BP1 (tumor protein p53 binding protein 1)
- MEX3A (mex-3 RNA binding family member A)

Link: https://cellmodelpassports.sanger.ac.uk/passports/SIDM00243
